# SNHG11 (small nucleolar RNA host gene 11)

Organism: Homo sapiens
Source: LncTarD

Positively regulated targets (3):
- VEGFA (vascular endothelial growth factor A): Pancreatic cancer, ceRNA(miR-324-3p), cell proliferation(+);angiogenesis(+); PMID 34519129
- HIF1A (hypoxia inducible factor 1 subunit alpha): Colorectal cancer, interact with protein, cell migration(+);cell invasion(+);cell metastasis(+); PMID 33060856
- MYC (MYC proto-oncogene, bHLH transcription factor): Colorectal cancer, interact with protein, cell proliferation(+); PMID 32439170
